# abnormal ovulation cycle

Organism: Mus musculus (genes given as human orthologs)
Source: Harmonizome dataset MPO Gene-Phenotype Associations
Set type: phenotype
Association: gene-phenotype associations from phenotyping studies of knockout mice
Measurement: association by various assays depending on phenotype

any anomaly in the type of sexual cycle seen in female mammals, with physiologic changes in the endometrium that recur at regular intervals during the reproductive years (Mammalian Phenotype Ontology, MP_0009344)

Genes (79):
ACVR2A, ADCYAP1R1, AFP, AKR1C3, ATM, BMAL1, BMPR1B, C3, CBS, CDK4, CDKN1B, CEBPB, CFTR, CHRNA7, CHST8, CLOCK, CSF1, CSF1R, CSF2, CYP27B1, CYP7B1, DDX20, DRD2, ESR1, ESR2,
FANCL, FOXA2, FOXN1, FOXO3, FSHB, FSHR, GABBR1, GHR, GNRH1, GNRHR, GPR149, GPR3, HMGA2, IL2RG, IL5, INSL3, INSL5, IRS2, KISS1, KISS1R, LATS1, LEP, LEPR, LHB, LHCGR,
LHX9, MAGEL2, MITF, NCOA3, NHLH2, NOS2, NOS3, NPC1, NPR2, NR2F2, NTF3, PCSK6, PER1, PER2, POSTN, PRL, PTPRS, RORA, SCD, SIRT1, SRY, THRA, TIMP1, TIPARP, TNF,
TSHR, UBE2Q1, VDR, VGF

Link: http://www.informatics.jax.org/searches/Phat.cgi?id=MP:0009344
